# premaxilla

Organism: Danio rerio
Source: Alliance of Genome Resources curated wild-type expression
Aspect: zebrafish anatomy

The premaxilla is a bone of the upper jaw. It is an L-shaped bone first visible as a thin sliver in the anterodorsal region of the upper lip, anterior to the dorsal tip of the maxilla (5.7 mm). In the adult, the premaxilla is ligamentously attached to its counterpart at the midline and the kinethmoid posterodorsally, by the premaxillo-rostroid ligaments. Premaxillary teeth are absent in zebrafish.

Genes expressed here (3):
- fgf8a (fibroblast growth factor 8a): (Adult, RNA in situ) PMID:17448458
- fgf20a (fibroblast growth factor 20a): (Adult, RNA in situ) PMID:24261444
- dlx4a (distal-less homeobox 4a): (Larval:Days 7-13, RNA in situ) PMID:16534783; (Larval:Days 14-20, RNA in situ) PMID:16534783

Identifier: ZFA:0000567
Synonyms: premaxillae
Parent terms: is a dermal bone; part of dermatocranium; part of palatoquadrate arch
